PMC3871008-1471-2407-13-593-S2.xls-shWWOX-A shWWOX-B Q 0 05 DOWN-GeneName
Homo sapiens, Enrichr library Rummagene signatures

Study: PMC3871008
Set type: gene sets mined from supplementary tables of open-access papers
Resource: https://rummagene.com/

Labelled down (318):
ABCA6 ABCG1 ABLIM2 ACACB ACSL1 ADAMTS13 AHNAK AIF1L AKR1C1 AKR1C2 AKR1C3 AKR1C4 ALDH3A1 ALDH6A1 ALOX15B ANXA11 AQP3 ASS1 ATP6V1B1 AZGP1 B3GALT4 B4GALT5 BBC3 BBOX1 BCL2L11
BCL6 BCO2 BEAN1 BEST2 BICDL2 BLNK BMF BNIPL BST2 CACFD1 CALML5 CAPN8 CASP1 CBX7 CCDC106 CCDC146 CCN5 CCNDBP1 CCNL2 CD14 CD164L2 CD59 CD82 CD9 CDKN1C
CDR2L CEACAM1 CEACAM5 CEACAM6 CEACAM7 CHMP1B CKB CLCA2 CLDN8 CNDP1 CORO2A CPD CPE CPLX3 CRAT CRIP2 CRTC1 CSGALNACT1 CSTA CTNNBIP1 CUEDC1 CWH43 CYBRD1 CYP4B1 CYP4X1
DCLK1 DDAH2 DDIT4L DEFB1 DEPTOR DLG3 DLG5 DRAM2 DRC10 DUSP10 EEIG1 EHF ELF3 EML2 ENDOV ENTPD8 EPB41L1 ERBB2 ERBB3 FAM228B FAM3D FAM43A FBP1 FBXO32 FHIT
FOLR1 FOS FXYD3 FZD4 GAA GABARAPL1 GABARAPL3 GBP1 GBP2 GBP3 GCNT3 GDF15 GLRX GLUL GPRC5C GRAMD1C GRAMD4 GTF2IRD2 GTF2IRD2B H2AC18 H2AC19 H2AC4 H2AC8 H2BC13 HGD
HOPX HPS5 HSD11B2 IFI44L IFIT2 IFITM1 IFITM10 IFITM3 IGBP1 IGBP1C IL34 IMPA2 ITGB2 KCNK15 KCNK2 KCNK5 KLHL24 KLHL30 KLRC1 KLRC4 LAPTM5 LDAF1 LEMD1 LETMD1 LGALS3
LIPK LMBRD1 LPAR6 LRATD1 LRRC26 LYNX1 LYNX1-SLURP2 MAOA MAP2 MB MBD5 MIMS2 MME MMP28 MSLN MTHFR MUC20 MUC21 N4BP2L2 NALCN NEIL1 NFATC4 NINL NOD2 NOXA1
NR3C2 NR4A2 NUPR1 OPLAH PACS2 PADI2 PAQR6 PC PCCA PDK4 PECAM1 PGPEP1 PHGDH PLAC8 PLCD4 PLEKHA6 PLSCR4 PNPLA7 PNRC1 PPARA PPFIBP2 PPL PPP1R16B PRODH PRR15L
PSG1 PSG3 PSG4 PSG6 PSG7 PSG8 PSG9 PTCHD4 PTPN22 PXMP4 RAB11FIP4 RAB15 RAB26 RALGPS1 RARRES1 RARRES2 RASA4 RASA4B RASSF5 RETREG1 RHBDL2 RHOV RIOK3 RORC ROS1
RPS29 S100A8 S100A9 SAA1 SAA2 SACK1E SAP18 SCNN1B SELENBP1 SELENOP SERF2 SERHL SERHL2 SERPINA3 SERPINA5 SGPP2 SH3PXD2A SLC16A4 SLC25A23 SLC27A1 SLC35E2A SLC35E2B SLC4A11 SLC67A1 SLC9A9
SLPI SMIM1 SNX1 SORBS2 SPINK8 SPON2 SPRR3 SPTSSA SPTSSB ST6GALNAC1 STAC2 STAU2 STX19 SULT2B1 SUSD2 SYCE3 SYT17 SYTL2 TCP11L2 TFPI TGM1 THBS3 TIMP2 TJP3 TLE2
TLE5 TLR5 TMC4 TMEM125 TMEM217 TMEM217B TMEM38A TMEM45A TMEM61 TMEM80 TMPRSS13 TMTC1 TNFSF10 TNXA TNXB TP53INP1 TPCN1 TPD52L1 TRAPPC6A TSC22D3 TSHZ2 TSTD1 TXNIP UCN UNC5B
VAMP5 VIPR1 VSTM2L VTCN1 WFDC2 WIPI1 XKRX YBX2 YPEL2 YPEL3 YPEL5 ZBTB1 ZBTB16 ZBTB7C ZC3H6 ZG16B ZNF219 ZNF750
